# Greig Cephalopolysyndactyly Syndrome

Organism: Homo sapiens
Source: Harmonizome dataset DisGeNET Gene-Disease Associations
Set type: disease
Association: gene-disease associations curated from genetic association studies
Measurement: genetic association by data aggregation from genome-wide association and other genetic association studies

An acrocephalosyndactylia that has_material_basis_in mutation in the GLI3 gene which results_in abnormal development located_in limb, located_in head, located_in face. (Human Disease Ontology, DOID_14761)

Genes (13):
AGO2, CCN6, EGF, EGFR, GCK, GLI1, GLI3, HPD, IL6, PGAM2, TARP, TRG, VSX1

Link: https://www.disgenet.org/browser/0/1/0/C0265306
